Relations of Homo sapiens KRT7 in curated interaction databases, through Pathway Commons

KRT7 interacts with ACOT9 (BioGRID) [PMID 33961781]; AP3S1 (BioGRID) [PMID 22863883]; APEX1 (BioGRID) [PMID 28986522]; ATF2 (IntAct/BioGRID) [PMID 22304920]; ATF7IP (BIND/HPRD) [PMID 15231748]; BAG1 (BioGRID) [PMID 34428256]; CDK9 (BioGRID) [PMID 26209609]; CEP44 (BioGRID) [PMID 33961781]; CFTR (IntAct/BioGRID) [PMID 26618866]; COG3 (BioGRID) [PMID 22863883]; COG7 (BioGRID) [PMID 22863883]; CORO1A (BioGRID) [PMID 33961781]; CYLD (BioGRID) [PMID 27591049]; DCAF4 (BioGRID) [PMID 30945288]; DDX24 (BioGRID) [PMID 35864588]; DDX39B (BioGRID) [PMID 32989256]; DIDO1 (BioGRID) [PMID 22939629]; EGFR (HPRD) [PMID 12577067]; EIF3A (BIND/IntAct) [PMID 11169732]; EPPK1 (BioGRID) [PMID 33961781]; ERLIN2 (BioGRID) [PMID 22939629]; FGD5 (BioGRID) [PMID 33762435]; GOLGA4 (BioGRID) [PMID 33961781]; GRB2 (IntAct/BioGRID) [PMID 12577067]; HDAC6 (BioGRID) [PMID 35676659].
KRT7 interacts with HEXIM1 (BioGRID) [PMID 29845934]; HMGB1 (IntAct/BioGRID) [PMID 29721183, 31694235, 32867128]; HSPA1A (HPRD) [PMID 11888936]; HSPA1B (HPRD) [PMID 11888936]; IGFBP3 (BioGRID) [PMID 30725116]; IGHG1 (IntAct) [PMID 15174051]; INA (BioGRID) [PMID 33961781]; KDM1A (IntAct/BioGRID) [PMID 23455924]; KRT13 (HPRD) [PMID 11591653]; KRT17 (BioGRID/HPRD) [PMID 11591653, 29859926]; KRT27 (HPRD) [PMID 11591653]; L1TD1 (IntAct) [PMID 25702638]; LAPTM5 (BIND/HPRD) [PMID 15231748]; LINC01554 (BioGRID) [PMID 30809309]; LRRC31 (BioGRID) [PMID 33005030]; MEPCE (BioGRID) [PMID 29845934]; METTL14 (IntAct/BioGRID) [PMID 29507755]; NEFL (BioGRID) [PMID 33961781]; NEFM (BioGRID) [PMID 33961781]; NES (IntAct/BioGRID) [PMID 26496610]; PCNA (IntAct/BioGRID) [PMID 20849852]; PHLPP1 (BioGRID) [PMID 33397691]; PRKN (BioGRID) [PMID 35256949]; PRPF8 (BioGRID) [PMID 28515276]; RNF135 (BioGRID) [PMID 33961781].
KRT7 interacts with RNF208 (BioGRID) [PMID 31862882]; RNF38 (BioGRID) [PMID 35568845]; RYBP (IntAct) [PMID 34316702]; SMTNL2 (BioGRID) [PMID 33961781]; TES (BioGRID) [PMID 28378594]; TNF (BioGRID) [PMID 27545878]; TRIM37 (BioGRID) [PMID 33194618]; UBE3A (BioGRID) [PMID 26506232]; VIRMA (BioGRID) [PMID 29507755].